Organism: Homo sapiens
Source: Harmonizome dataset COSMIC Cell Line Gene Mutation Profiles
Set type: cell line
Association: gene-cell line associations by mutation of gene in cell line
Measurement: gene mutation by data aggregation

Genes (385):
SARS2, DENND4C, UNC5B, LRRC71, TTC21B, PROKR1, STAU1, LIM2, POLRMT, STON1-GTF2A1L, KLHDC3, ARHGEF15, SIAE, TECTB, DERA, CACHD1, SPAG5, FBXW10, RPGRIP1L, RYR2, CRB2, PCM1, OR3A3, CTNND1, ATAD5,
MUC19, MYO9B, RPS3, COL4A2-AS2, AJAP1, CEP120, TFB2M, MME, USP16, MAST4, SLC25A48, PRKCG, LARP4B, MST1, TNS3, KDM5D, ZNF717, WDR11, DDO, HOXA4, RNF207, PCDH11Y, NOP53, BSN, ODAD1,
DSC1, NEK1, MACO1, PRKACA, COL4A5, SHPK, PGM5, MUC4, CLTRN, USP22, UGGT1, ZNF232, DLAT, SERPINH1, CABP2, MYH9, PYGL, IRS1, PMFBP1, MROH2A, REV1, WDFY4, PACS1, ABCB5, PRPF40A,
EVPL, WDR19, MACF1, UBE3D, TMSB15A, STAC2, CTDSP1, UBR5, CACNA1E, MYH7, ABCC10, CBY1, CDHR5, ZC2HC1C, KIR2DL3, SBF2, PREP, EPB42, TIE1, GPR137, LIG3, GREB1, SPSB3, RBCK1, ITGAX,
PCDHB11, PAPLN, VPS13D, FLT4, ZNF696, PGGHG, PLK1, FUT1, ANKRD36, PTEN, GPR179, PHKA1, FAABTP, LCE3A, TRIP10, G6PC2, DDB2, UGT1A5, AIF1, DDX46, PPP1R26, MSLN, SLC23A3, PADI4, TTN,
RPS6KA1, MATN3, SLC7A6, RALY, TEKT3, PPM1A, SDHB, DDX10, GSDMA, PLEC, MLPH, ADRA2C, FBXO7, PABPC4, BAG6, KCNV2, XKR6, ALDH1L1, DLX6, KRT37, STOML2, GASK1B, AHNAK, NCOR2, BPGM,
COL24A1, SYT3, KIAA1671, KRT84, ZNF319, FAT1, BTRC, SLC13A5, CASZ1, NCOR1, ACE2, AKAP13, ROBO2, SLFN12L, PCK1, CEP152, NGLY1, CCDC87, H1-1, MYO16, PLCL2, HCN2, SUN1, LYPD3, TBCD,
ADAM18, MUC6, SACM1L, SBF1, WT1, HOXA1, SYT17, MRS2, PIWIL3, TM4SF5, DEF8, ART4, R3HDM2, KLHL36, DOCK8, SETDB1, BCL2L12, EP300, COBL, MCM6, PITPNM3, IL36G, PPP1R12A, RYR1, FRRS1,
MASP1, COPA, FCHSD1, CDT1, GPR174, WNT9A, WWC1, AGBL1, RNF38, ATP1A1-AS1, AMER2, ZFC3H1, LCT, TEX9, CDC7, PSG6, TNN, CNOT8, ATP7B, D2HGDH, USP8, ZBTB10, CCT8, NRXN1, TRIM7,
CST2, DNAH14, CNTN5, BCL7C, BAMBI, TMEM132C, MROH7, LOXL3, SPSB4, ACTR3B, TPTE2, IRX1, CNP, ZNF609, DMXL1, MAST3, SPC24, PBRM1, PRKCSH, TNFRSF12A, SMOC1, MBL2, JAKMIP3, SLC4A4, LINC00544,
KLKB1, PCDHB5, SLC5A4, TBC1D3, CFAP58, YEATS2, RBM8A, CYP2F1, S100A16, UBXN10, CPZ, NCAPH, SAMD9, ZFHX3, CIRBP, MEOX2, GAK, DISC1, ZNF618, INHBE, ADGRG4, MVD, COMMD8, CLDN24, MYO15A,
OBSCN, TUBB6, USP54, SATL1, DENND4A, METTL25B, NCEH1, BICC1, ACAP2, TLE3, FNDC3B, KCTD5, BUD13, MYH3, TLN2, LRRC38, CA9, KMT2A, DDX55, ADCY8, OTOR, DYRK3, RNF170, CYP3A7, ZNF750,
CPD, UNC5A, PLB1, IL10RB, HLA-DMB, HSPA8, POLR2A, LRRC43, PCDH12, ARHGAP42, DGCR6, MMP27, GLI1, SORL1, SYNE2, H3-4, VHL, NPAT, LPA, ECM2, TANC1, UNC13B, CAMK2B, KRT77, DRC1,
INTS10, PPWD1, PRKAB1, HYDIN, STON1, GRIK5, APC, PCDH17, RPL41, HOXC12, NOL3, CEP63, CD84, CD248, MYBPC2, ITGB8, DMXL2, DMBT1, OR6Y1, OR3A2, PAPPA, ACACA, CDH4, SLC2A3, AMY2B,
ZNF420, STRC, CEP290, MYO18A, TRIOBP, ZBTB40, AR, NKD2, XPO7, URB1, GABRA5, PCDHB16, INMT, TTC28, CTC1, DHODH, RIMBP3, SIPA1L3, FBN3, KRTAP10-9, ZNF106, GLB1L2, CPSF4L, FBXW7, KDM4C,
POLG2, APPL2, TLR10, AMZ2, CST7, NF1, TTC17, FAHD2A, TKFC, LY75

Gene set: OS-RC-2
A immortal human kidney-derived cell line cell that has the characteristics: Renal tumor cell from a Japanese. Transplantable to nude mice. (Cell Line Ontology, CLO_0050889)
